Organism: Xenopus laevis
Source: Xenbase phenotype annotations

Genes whose perturbation gives this phenotype (1):
- lrp2.L (LDL receptor related protein 2 L homeolog): morpholino injection PMID:33500317

Phenotype: increased size of the floor plate
An increase in the size of the floor plate.
Identifier: XPO:0130914
Synonyms: enlarged floor plate
